release of sequestered calcium ion into cytosol
Mus musculus, Gene Ontology annotations

The process in which calcium ions sequestered in the endoplasmic reticulum, Golgi apparatus or mitochondria are released into the cytosolic compartment.

Identifier: GO:0051209
Synonyms: cytosolic release of sequestered calcium ion (Ca2+); cytosolic release of stored calcium ion (Ca2+); release of stored calcium ion (Ca2+) into cytosol
Parent terms: is a calcium ion transmembrane import into cytosol
Child terms with annotated genes: calcium export from the mitochondrion (4); release of sequestered calcium ion into cytosol by endoplasmic reticulum (11)
Aspect: biological process
Evidence codes: IBA biological aspect of ancestor; IDA direct assay; IEA electronic annotation; IMP mutant phenotype; ISO sequence orthology; ISS sequence or structural similarity; NAS non-traceable author statement; TAS traceable author statement

Genes annotated directly (31):
- Ddit3 (DNA-damage inducible transcript 3): involved in, IMP PMID:19752026
- Fkbp1a (FK506 binding protein 1a): acts upstream of or within, IDA PMID:12704193; IMP PMID:15289441
- Xcl1 (chemokine (C motif) ligand 1): acts upstream of or within, IDA (occurs in precursor B cell) PMID:10518929 | involved in, IDA PMID:7973732
- Htr2a (5-hydroxytryptamine (serotonin) receptor 2A): involved in, IBA; IEA; ISO
- Pkd2 (polycystin 2, transient receptor potential cation channel): acts upstream of or within, IMP (occurs in cardiac muscle cell; occurs in heart) PMID:17404231 | involved in, IMP PMID:19265036; IBA; IEA; ISO
- Htr2c (5-hydroxytryptamine (serotonin) receptor 2C): involved in, IBA; IEA; ISO
- Itpr2 (inositol 1,4,5-triphosphate receptor 2): involved in, IDA PMID:25329695; IBA; ISO; IEA
- Itpr3 (inositol 1,4,5-triphosphate receptor 3): involved in, IBA; IEA; ISO
- Xcr1 (chemokine (C motif) receptor 1): acts upstream of or within, IDA PMID:10518929
- Gp1ba (glycoprotein 1b, alpha polypeptide): involved in, NAS PMID:23336709; IEA; ISO
- Ryr2 (ryanodine receptor 2, cardiac): involved in, IEA; ISO
- Flna (filamin, alpha): involved in, NAS PMID:23336709
- Htr2b (5-hydroxytryptamine (serotonin) receptor 2B): involved in, ISS; IBA; IEA; ISO
- Ryr1 (ryanodine receptor 1, skeletal muscle): acts upstream of or within, IMP PMID:12704193 | involved in, ISO; IEA
- P2rx7 (purinergic receptor P2X, ligand-gated ion channel, 7): acts upstream of or within, IMP (occurs in midbrain) PMID:18082965
- Gp5 (glycoprotein 5 platelet): involved in, NAS PMID:23336709; ISO
- Itgav (integrin alpha V): involved in, TAS PMID:16014375
- Tpcn2 (two pore segment channel 2): involved in, IMP PMID:20495006; IMP PMID:25144390
- Fgf2 (fibroblast growth factor 2): involved in, IEA; ISO
- Ibtk (inhibitor of Bruton agammaglobulinemia tyrosine kinase): acts upstream of or within, ISO | involved in, IBA
- Fkbp1b (FK506 binding protein 1b): acts upstream of or within, IMP PMID:15024040
- Gp1bb (glycoprotein Ib, beta polypeptide): involved in, NAS PMID:23336709; IEA; ISO
- Itpr1 (inositol 1,4,5-trisphosphate receptor 1): involved in, IMP PMID:19752026; IBA; ISO; IEA
- Ccr7 (C-C motif chemokine receptor 7): involved in, IEA; ISO
- Plcg2 (phospholipase C, gamma 2): involved in, IMP PMID:10925250; IBA; IEA; ISO
- Ero1a (endoplasmic reticulum oxidoreductase 1 alpha): involved in, IMP PMID:19752026
- Ptprc (protein tyrosine phosphatase receptor type C): involved in, IDA PMID:10508267
- Gp9 (glycoprotein 9 platelet): involved in, NAS PMID:23336709; IEA; ISO
- Lck (lck proto-oncogene, Src family tyrosine kinase): involved in, IDA PMID:1505025
- Tmem38b (transmembrane protein 38B): acts upstream of or within, IMP (occurs in pulmonary alveolar type 2 cell) PMID:19515693
- Trpm2 (transient receptor potential cation channel, subfamily M, member 2): involved in, IMP PMID:21753080; IBA; IEA; ISO

Genes annotated directly: involved in, ISS; ISO (4):
Ccl21a, F2r, Ccl19, Cacna1s

Genes annotated directly: involved in, IBA (9):
Plcb1, Plcb2, Plcb3, Plce1, Plcg1, Plch1, Plch2, Plcl1, Plcl2

Genes annotated directly: involved in, ISO (5):
Ccl21b, Cherp, Drd2, Glp1r, Mcoln1

Complexes and other annotated entities (1):
- Glycoprotein Ib-IX-V-Filamin-A complex: involved in, NAS PMID:23336709

Further genes annotated to more specific terms (11):
- Ccr5 (C-C motif chemokine receptor 5)
- Nol3 (nucleolar protein 3 (apoptosis repressor with CARD domain))
- Ryr3 (ryanodine receptor 3)
- Ccl3 (C-C motif chemokine ligand 3)
- Letm1 (leucine zipper-EF-hand containing transmembrane protein 1)
- Slc8b1 (solute carrier family 8 (sodium/lithium/calcium exchanger), member B1)
- Tmem38a (transmembrane protein 38A)
- Trdn (triadin)
- Tmem65 (transmembrane protein 65)
- Ghitm (growth hormone inducible transmembrane protein)
- Fasl (Fas ligand)
